holoprosencephaly
Rattus norvegicus, Alliance of Genome Resources disease annotations

A congenital nervous system abnormality characterized by failed or incomplete separation of the forebrain early in gestation; it is accompanied by a spectrum of characteristic craniofacial anomalies.

Identifier: DOID:4621
Synonyms: alobar holoprosencephalies; alobar holoprosencephaly; arhinencephalies; Arhinencephaly; DeMyer sequence; Holoprosencephalies
Parent terms: is a chromosomal disease; is a syndrome; is a congenital nervous system abnormality; is a Agenesis of Corpus Callosum; is a Multiple Abnormalities; is a Craniofacial Abnormalities
Child terms with annotated genes: agnathia-otocephaly complex (3); chromosome 1q41-q42 deletion syndrome (1); Holoprosencephaly 13, X-linked (1); holoprosencephaly 12 (1); holoprosencephaly 2 (1); holoprosencephaly 9 (1); holoprosencephaly 3 (1); holoprosencephaly 7 (1); holoprosencephaly 11 (1); holoprosencephaly 5 (1); holoprosencephaly 4 (1)
Evidence codes: IEA electronic annotation

Associated genes (14):
- Cyp26a1 (cytochrome P450, family 26, subfamily a, polypeptide 1): implicated via orthology, IEA based on cyp26a1 (Dre)
- Nosip (nitric oxide synthase interacting protein): implicated via orthology, IEA based on Nosip (Mmu)
- Zic3 (Zic family zinc finger 3): implicated via orthology, IEA based on ref-2 (Cel)
- Zic4 (Zic family zinc finger 4): implicated via orthology, IEA based on ref-2 (Cel)
- Shh (sonic hedgehog signaling molecule): implicated via orthology, IEA based on SHH (Hsa)
- Tgif1 (TGFB-induced factor homeobox 1): implicated via orthology, IEA based on TGIF1 (Hsa), tgif1 (Dre)
- Zic1 (Zic family zinc finger 1): implicated via orthology, IEA based on ref-2 (Cel)
- Zic2 (Zic family zinc finger 2): implicated via orthology, IEA based on ZIC2 (Hsa), ref-2 (Cel)
- Pign (phosphatidylinositol glycan anchor biosynthesis, class N): implicated via orthology, IEA based on Pign (Mmu)
- Zic5 (Zic family zinc finger 5): implicated via orthology, IEA based on ref-2 (Cel)
- Pgap1 (post-GPI attachment to proteins inositol deacylase 1): implicated via orthology, IEA based on Pgap1 (Mmu)
- Plch1 (phospholipase C, eta 1): implicated via orthology, IEA based on PLCH1 (Hsa)
- Six3 (SIX homeobox 3): implicated via orthology, IEA based on SIX3 (Hsa)
- Ptch1 (patched 1): implicated via orthology, IEA based on PTCH1 (Hsa)

Further genes annotated to more specific terms (8):
Foxh1 Cdon Trappc10 Gli2 Stag2 Cnot1 Tp53bp2 Prrx1
